# PMC7431913-Table 1.xls-Sheet1-TablesS1 Gene Clusters Highly Co-Expressed With MNX1 MNX1

Organism: Homo sapiens
Source: Enrichr library Rummagene transcription factors
Set type: gene sets mined from supplementary tables of open-access papers
Resource: https://rummagene.com/

Genes (194):
NAT14, DHRSX, CFAP298, BAIAP2L2, MAP1S, FOXD4L5, SAP18, SHMT1, EN2, KIF9, FAM47E, RAP1GAP, WFDC2, BCL2L15, VPS37D, RTN3, ICA1, FGF17, PALM3, NHERF2, SPATA6L, ANG, ANKRD10, NR2F2, ZC2HC1C,
ANXA4, TSPAN12, AP1M2, ODAD3, KCNC2, ERLN, CALY, EPS8L3, CHDH, HID1, PHETA1, TESC, FA2H, NR2C1, PPP1R9A, SMIM20, MT1X, AKR7L, FAM81B, RPAIN, PRDM16, MNS1, TLE2, DENND2A, RHPN1,
TMEM125, PLEKHB1, ADCY6, POU5F1, FOXD4L4, BDH2, RNFT2, NEIL1, SLC25A29, FOXD4, CCDC148, CPNE4, RGL3, HOXB5, PTOV1, MT2A, EFCC1, RNF103, TMEM62, DNAJB13, TMEM243, FAM47E-STBD1, SLC43A1, CAPN8, CACNA1D,
KCNJ13, FOXD4L1, AKR7A3, FBRSL1, SLC30A2, AGBL4, FARP1, CABLES1, CYSTM1, TLE6, PKHD1, SEMA4G, RNF183, ARHGEF38, MAPK15, FOXD4L6, RHOU, EPCAM, KCNIP4, PNKD, HOXB6, PRR15L, UCP2, HKDC1, NPDC1,
TMEM139, AGR3, SH3BGRL2, GLB1L2, ENTPD6, HOXC4, HNF1A, SFTA2, TSPAN3, ST6GALNAC4, DHRS11, PAX8, GFPT1, DNALI1, ZNF511, P4HTM, SMPDL3B, NME5, DNAAF4, CTXN1, PATZ1, FHIT, TMEM97, PDE9A, PPP1R16A,
ABCC8, NFATC4, INSR, CAPN5, PLEKHA6, AKR7A2, CCDC198, FAM167A, IQCF1, SLC24A5, TEC, DDAH1, RSAD1, IVD, FAM149A, GOLM1, TEX264, KIF12, RNASET2, GPR160, ABCC3, HNF1B, RBPMS, SULT1C2, ENTPD2,
FAM221A, HSD11B2, FOXJ1, IFT22, SGK2, DOK4, ELP6, SSBP4, SLC29A2, KCTD14, LRRC27, PPM1H, ZNF444, POU5F1B, JADE1, OMP, INPP5J, EPOR, SNTB1, EPHA10, RDH5, ABHD14A, CRACR2B, FOXD4L3, GRB14,
PAX4, ALPK3, FIGNL2, CAPN10, RPS27L, TTC39A, PCBD1, MED11, GLYCTK, MRPL57, TMEM63A, CPLX1, CLPSL2, CAMKMT, CFAP36, ACSM3, BBIP1, MORN2, ISYNA1

Study: PMC7431913
